# ZNF536 (zinc finger protein 536)

Organism: Homo sapiens
Source: ChEA3 tissue library, skin
Content: genes co-expressed with the factor in samples of this tissue

Co-expressed genes (300):
UNC93B6, RAD51L3-RFFL, SERBP1P5, AC125634.1, SLC35G2, MITD1, CH17-232I21.1, HIGD1AP11, RP1-200G19.1, RP11-597K23.1, PPP1R3F, EEF1B2P6, UBE2HP1, FABP5P2, RNF207, SLIT1, MARCHF3, KBTBD12, IFIT5, MYO15A, CCT6P4, KRABD5P1, SERBP1P6, AC110602.1, RP11-486E2.1,
ECHDC3, AC016577.1, RP4-669B10.6, PLPP7, RBM8B, RP5-1033H2.1, RP11-326L9.2, GTF3AP1, LINC03052, CCER2, RP11-335L23.2, RP1-57E3.1, RP11-106D4.3, VDAC2P4, TRAV40, VN1R76P, CTC-338M12.13, MARK2P10, RP11-566K19.9, GABRD, RP6-60B16.1, ATP2B3, PRAMEF18, CTC-523E23.10, OR13C3,
PSMA8, CTD-2151A2.2, RP11-718L23.1, GRXCR1, GSG1L2, ODF1, RPF2P1, RP11-546B8.1, TAC3, KCNH7, RP5-875O13.7, DACH1, ITPKA, AL355480.1, CTC-260E6.9, FRG2EP, RPL12P9, CTD-2525I3.8, IL2, GKN3P, SLC25A15P3, H2AB2, PGCKA1, HEPACAM2, C1QL2,
RP3-400B16.2, RP11-365D9.1, CTD-2545M3.6, ESRRG, DDX3P1, KCND2, TMEM25, RBFOX1, CTB-88F18.4, EXOG, RP11-788M5.3, KCNT1, STIP1P3, CNTN2, CDKAL1, AC114783.1, TMBIM7P, USH2A, MS4A12, RP11-424M22.1, RP11-528A10.1, TSGA13, CCDC83, SEZ6L, WDR48,
CH507-42P11.1, HMGN1P8, ACSL6, KCTD9P6, MTCO1P31, ATOH1, RP11-248E9.7, BTF3P2, AC009487.6, EIF3IP1, CSTL1, SALL4P7, CTD-2049O17.1, NXF5, GNL2, AC019097.7, DCX, LRTM2, RP11-185N2.1, RP11-566K19.12, CPLX2, AC097533.1, CCDC38, CASTOR3P, AC108463.2,
SPTY2D1, CTD-2012B7.1, UBE2V1P9, AP3B1, DCDC2, TCERG1L, GPR88, RP11-545E8.1, ISLR2, SETP22, RP11-815N9.2, RP11-420O16.2, ANP32CP, AC068724.1, RP11-121C6.4, MYT1L, RP3-450M14.1, CSMD2, SLC9B2, JMJD6, HNRNPA1P55, CTSLP8, HIGD1AP5, FAM197Y9, SSPOP,
EEF1A1P4, RP11-354K4.1, AL078584.1, SCN3B, MED15P6, LRRN2, RPS10P27, SLC4A1, CEP41, ZNF101, ZSCAN20, UQCC6, MTND1P28, SLC25A38P1, RP11-680E19.1, CFAP251, RLIMP2, PCBP3, SVOP, RP11-183E9.2, HNRNPCP6, SLC25A1P1, ASRGL1, LONRF2, CELA2B,
CNR1, RP11-780M14.1, RGS13, TMPRSS12, TRPM8, UNCX, OTOF, KIF19, RP11-101E5.7, OTUD6A, SEPTIN14, RPL7L1P1, RPL31P7, ZC3H12B, KCNH6, NHLRC3, TLR10, XKR4, KRT18P33, RP4-791C19.1, GPR83, AC010132.11, OLIG3, RP11-550A18.1, RPS3AP40,
EIF3KP1, PRKN, WBP2NL, NPM1P22, DPP10, MT1CP, ABHD1, CFAP97D1, NANOGP1, FAM133CP, SYP, CIBAR1P2, UGT2B4, IMPDH1P11, RPS6P20, IGBP1P1, RP11-44F14.1, GAPDHP72, RP11-312J18.5, CNTNAP5, CICP26, PPP3R2, CA15P2, MLXIPL, SRRM5,
RP11-611O2.3, HADHAP1, KLHL26, STK25P1, SPMIP5, SOCS5, PTENP1, CALN1, NRXN1, NOS1AP, PHACTR2, PMCHL1, NPAP1, CLNK, AC005176.2, PCDH11Y, PKIB, ONECUT3, AC005539.2, PCDHB9, PPP1CB, DMC1, NEXMIF, PSMB3P2, ZNF969P,
PSME2P2, RP4-785G19.2, SPTBN4, HMGN1P38, RP11-567M21.3, ISX, SDCCAG8, NBN, CHRNB4, EZH2P1, DGKB, MIOX, ATP5PBP1, TAPBP, RIMS2, CPLX3, NYAP2, TUBAP1, NUDT6, HNRNPA1P56, SYN2, NEUROD6, CTC-539A10.7, AC016549.1, TRIP11,
LGI1, TLK1, RP11-3M1.3, LILRA2, VDAC1P8, POLN, CTD-2033D24.2, RP11-235E17.2, HSPD1P1, ALDH8A1, EEF1A1P14, RP11-362F19.2, C19orf12, KSR2, GNRHR, ZIM3, RP11-466F5.6, SLA2, ZFR2, RPL5P33, DNAL1, VWC2, ZNF716, AMER2, LGSN
